hypochondroplasia
Xenopus laevis, Alliance of Genome Resources disease annotations

An osteochondrodysplasia that has material basis in mutation in the FGFR3 gene which affects ossification of cartilage and results in short limb dwarfism.

Identifier: DOID:0080041
Synonyms: HCH; hypochondrodysplasia
Parent terms: is a autosomal dominant disease; is a osteochondrodysplasia; is a Congenital Limb Deformities; is a Lordosis; is a Dwarfism
Evidence codes: IEA electronic annotation

Associated genes (2):
- fgfr3.L (fibroblast growth factor receptor 3 (achondroplasia, thanatophoric dwarfism) L homeolog): implicated via orthology, IEA based on FGFR3 (Hsa)
- fgfr3.S (fibroblast growth factor receptor 3 (achondroplasia, thanatophoric dwarfism) S homeolog): implicated via orthology, IEA based on FGFR3 (Hsa)
